# NCIH1975

Organism: Homo sapiens
Source: Harmonizome dataset CCLE Cell Line Gene Expression Profiles
Set type: cell line
Association: gene-cell line associations by differential expression of gene across cell lines
Measurement: gene expression by microarray

High expression (170):
ZNF677, C19orf18, TDRD9, LIAT1, ZNF880, ZNF610, ZNF471, CILP2, ANKRD33, PRPF31, HSPBP1, TNNI3, PPP2R1A, ZNF836, LINC00313, CCS, POLD4, ZDHHC24, SLC24A4, CCN5, ZNF132, SEC14L4, ZNF329, WFDC10B, CHMP2A,
ZNF415, EFCAB11, ZNF582, ZNF114, ZNF470, SYCE3, DPP3, TRAPPC1, LOC100506082, CSRP3, ZNF626, SHOC1, GPX4, MYH16, ZNF416, CETN2, ZNF675, C1QTNF6, LOC100631378, ZNF528, DHRS2, ZNF85, MRPL11, PPP1CA, ZNF665,
NDUFA13, DNAH2, ZIK1, PCED1B, BBS1, PLIN3, PCDHGB5, ZNF256, ECSIT, ZNF649, THOC5, TMEM134, ATP8B3, AHNAK2, BCL3, AVL9, ZNF274, ATF7IP, ZFP90, ZNF211, VTI1B, P2RX6, NF2, ALDH3B1, LDHC,
SYCE2, METRN, ZNF350, EFHC2, ZNF556, WDR13, ACOX2, ZNF257, SERPINB4, PCDHB8, ZNF837, CLCF1, STRIP2, SNAI1, ZNF480, IFT56, COX8C, MSRB1, ZNF347, SLFN5, ZNF468, IDH3G, NDUFV1, ODAD3, SPATA7,
NOX5, SMPX, CDK2AP2, ZSCAN5A, ELOF1, GET3, GPER1, DNAAF3, ZNF254, TSNAXIP1, TNNT1, RCE1, ZNF135, CYB5D2, ZNF43, FBXL9P, SMC1B, AIP, EFCAB6, AK8, TESMIN, MAVS, NDUFA3, KDM2A, RAMP1,
ZNF229, LOC100505715, ZNF883, ZNF160, H1-1, ZNF506, ZNF549, SUN3, PIH1D2, TTC8, TSEN34, ZNF816, RAD9A, CATSPERT, PVT1, TTYH1, DYNLL2, RP1L1, ZNF542P, ZNF426, SAT2, SPECC1, TAGLN2, AFAP1-AS1, TCN1,
SPMIP8, ZMYND10, KASH5, LOC100506713, WFDC3, SAMD15, LENG1, PLTP, IL13RA1, ZNF71, ZNF14, MIR9-1HG, LOC100132356, LOC100128840, GSTZ1, HMOX1, VCL, FBXW9, A1BG-AS1, FTCD

Low expression (154):
STK24, FAM170B, IFT81, UTP14C, FABP7, SUPT5H, GPR174, HAPLN1, VPS36, RBM10, CCDC198, NAT8B, ECH1, ETNPPL, ALG5, ZNF780A, LOC647323, FRS3, MZT1, SLC26A3, FOXK2, ERCC1, IRX1, LINC00307, DMAC2,
MED29, OPA3, FUBP1, COQ8B, ZNF574, MYO3A, GPR137B, AIRIM, CEPT1, SAMD4B, DGAT1, PNCK, CAMP, SLITRK4, DYNLT5, TRMT13, MYH1, B4GALNT4, LOC100507165, AKT2, CELF4, SNRPE, CISD2, LRP1B, CSNK1D,
HS6ST3, RORB, GABARAPL3, ENPP7, PAF1, MAN2A2, STXBP5L, ZNF696, SLC38A12, COL22A1, SRSF6, BTK, GCNT4, LMX1B, COL19A1, SMU1, CAND1, REDIC1, NHLRC3, KBTBD6, COL25A1, ANAPC7, LINC00474, INTS6, FREM3,
TMPRSS11B, PPARGC1A, HNRNPUL1, TYROBP, N4BP2L2, GPR3, PHF20L1, NFKBIB, LSM14A, PEX5L-AS2, GATA5, FAM215A, FGF20, MED4, BTBD9, PRM2, BTNL9, EIF4G3, ANKRD46, STRIP1, ITPKA, FKRP, ANO1, C10orf71, TMEM31,
TM7SF3, INPP5B, PLCH2, CLDN14, MCUR1, WIF1, ACADL, CACNB4, CDH8, DDX31, NEGR1, SH3GL1P2, ZDHHC15, PYROXD1, MAFG, TRIM13, AKAP11, LRTM2, GP2, DAOA-AS1, TM2D1, UBR4, SPATA25, NLRC3, SPRYD7,
IFNA6, CLCA1, PPP1R16B, SLC71A1, KRT1, MPPED2, ATP6V0B, TTPA, MYOCD, HOXB4, CPB2, IGKV4-1, TARDBP, LOC100507513, CFAP46, STK26, DIS3, HSF1, HIF3A, NUDCD1, HNRNPA3, CCL8, RPS16, SPAG6, LHFPL3,
CLDN6, CHGB, JAML, SRSF4
